# pellagra

Organism: Homo sapiens
Source: GenCC gene-disease validity submissions

Genes (1):
- KMO (kynurenine 3-monooxygenase): limited (autosomal recessive, PanelApp Australia) PMID:24189070 PMID:28187857

Shown not to apply (1):
- KMO : no known disease relationship (autosomal recessive, ClinGen) PMID:24189070 PMID:28187857

Identifier: MONDO:0019975
